SLC2A13
Homo sapiens, miEAA, miRTarBase mature

microRNAs (17):
hsa-miR-1207-5p, hsa-miR-1910-3p, hsa-miR-2682-5p, hsa-miR-335-5p, hsa-miR-34b-5p, hsa-miR-381-3p, hsa-miR-4270, hsa-miR-4441, hsa-miR-449c-5p, hsa-miR-4705, hsa-miR-4763-3p, hsa-miR-6511a-5p, hsa-miR-6754-5p, hsa-miR-6808-5p, hsa-miR-6826-5p, hsa-miR-6893-5p, hsa-miR-940
